# furosemide

Organism: Homo sapiens
Source: DSigDB
Evidence: text mining of abstracts

Genes named with it (192):
- AGT: PMID 25097114, 22832514, 21633050, 19816174, 23180052, 23181475
- YWHAG: PMID 22105029, 23943622, 20491066, 20817065, 21596689, 21900244
- NONO: PMID 23227301, 20923561, 22665796, 22120095, 22237797, 22811691
- AVPR1A: PMID 23739592, 20466003, 20102356, 20736986, 21157908, 24376658
- SGSM3: PMID 24812452, 21846602, 24066144, 22243792, 20736311, 19897787
- ROCK1: PMID 20150939, 22813067, 20576806, 19887790, 20576680, 23747893
- EGF: PMID 21183591, 21602652, 21602652, 23940622, 21312341, 22031548
- MTR: PMID 20127806, 21385345, 22915599, 23250108, 22367604, 24373026
- LRP2: PMID 21971085, 20369363, 20049615, 21252525, 24107422, 23469392
- CITED1: PMID 23487745, 24550112, 22031548, 24500693, 23201013, 24728509
- NPPB: PMID 21594682, 21425321, 20185037, 21440872, 20346637, 24498157
- ACE: PMID 25087413, 22674971, 23742144, 20977913, 21800174, 21779574
- IL27 (interleukin 27): PMID 20493423, 20493423, 20493423, 21631571, 24796324, 23069941
- TJP1: PMID 23288930, 21821011, 21186337, 24291462, 22808265, 23419316
- PTN: PMID 22110055, 22110055, 22902740, 20573694, 24408660, 21613421
- ALB: PMID 21659757, 21892586, 21816437, 23448679, 22873416, 21905055
- SLC5A4: PMID 21940401, 21863227, 24906870, 20385770, 23698230, 22766068
- HPD: PMID 21424250, 21989027, 22900897, 21193638, 22920973, 21899678
- CSF2RA: PMID 24179669, 21277853, 23528627, 23090647, 20711435, 20863829
- USO1: PMID 22147293, 23547883, 23567323, 21097635, 22538870, 24142256
- KCNJ10: PMID 19823087, 21071983, 20601877, 21084311, 23873931, 21633011
- CDT1: PMID 22139699, 22139699, 22264132, 22264132, 22129319, 20441926
- KRIT1: PMID 22116655, 20129409, 23218670, 21187283, 22797908, 19726067
- LDHA: PMID 23895456, 22070350, 24928670, 25102172, 22976438, 22088587
- ICAM1: PMID 22915850, 23528818, 22342350, 22342350, 23764316, 19691981
- AKR1B1: PMID 22798427, 22545953, 21761340, 20563931, 21507837, 20043108
- PTH: PMID 20181799, 20484696, 25079864, 23326957, 21161280, 21161280
- HMOX1: PMID 21870123, 22323644, 22323644, 21505948, 23710741, 23710741
- GHSR: PMID 23172537, 21874246, 21874246, 21956643, 21956643, 24080610
- KIT: PMID 24995081, 23430052, 23980052, 22495376, 24772390, 23436158
- JUP: PMID 22995042, 24516957, 20579371, 23134524, 21861936, 23540331
- LCN2: PMID 20871395, 20123318, 23375078, 20388842, 22835414, 24937424
- WDTC1: PMID 20736089, 20576097, 23771894, 22348476, 20097874, 24211386
- KCNJ1: PMID 23678039, 21454253, 20427469, 20926757, 21566059, 21566059
- S100A1: PMID 21244236, 20079410, 22557928, 23259249, 20798479, 21945913
- WNT9B: PMID 21852398, 23974041, 21350016, 23487745, 22912798, 21420949
- NPHS1: PMID 20624086, 23229934, 22806634, 22099175, 24906870, 20096867
- PLCB4 (phospholipase C beta 4): PMID 24032186, 23913798, 20152940, 20400973, 24819757, 22552861
- ZNF469: PMID 24566614, 24382706, 20060454, 22915247, 24345794, 21329757
- IL2: PMID 24453036, 24453036, 22574659, 20808991, 20808991, 20647700
- CYREN: PMID 24452640, 23845414, 22024635, 21340450, 22654579, 21435965
- OCLN: PMID 23288930, 22106313, 24852567, 20682309, 23419316, 23038739
- LEP: PMID 21801202, 23799940, 22124147, 21784108, 19998061, 21425878
- EGFR: PMID 21832070, 24597996, 22886072, 21312341, 22711280, 21554097
- WT1: PMID 21081658, 20016472, 22952427, 24414605, 20215353, 23229934
- HAVCR1 (hepatitis A virus cellular receptor 1): PMID 21905055, 24001852, 23990829, 20059619, 23085062, 21259293
- VIP: PMID 20529207, 22851084, 24502249, 24330008, 20019164, 22050417
- CST3: PMID 21697790, 24607244, 23042435, 23042436, 20234144, 21844075
- MPO: PMID 20967746, 21256739, 21537548, 21153664, 24416383, 22195594
- MINDY3: PMID 21631531, 24835101, 24146380, 21983315, 21120027, 23818694
- CDH2: PMID 24764078, 21821011, 22500093, 23766537, 20096867, 20440507
- CDK1: PMID 21642954, 20736311, 20974803, 20439490, 20439490, 20332618
- IGFBP1: PMID 21862090, 23745035, 23935943, 23524627, 22496496, 21508131
- GCK: PMID 20160701, 24365622, 20471189, 23263772, 23764316, 23764316
- TNPO1: PMID 22110055, 20103099, 22290330, 22290330, 22511595, 21256838
- BBS9 (Bardet-Biedl syndrome 9): PMID 24163777, 23985079, 23665892, 21188054, 24310587, 21813653
- KL: PMID 24704992, 21605285, 22543902, 20691689, 22885518, 23662440
- SLC22A8: PMID 23389457, 23389457, 20921221, 21493727, 22808265, 23457060
- RAPGEF5 (Rap guanine nucleotide exchange factor 5): PMID 22052047, 24578915, 22277173, 20623290, 21068141, 22220418
- PVALB (parvalbumin): PMID 22390802, 24089412, 23144069, 23144069, 23486516, 21710767
- SIX2: PMID 21396121, 22902740, 22698278, 20299358, 24573885, 21350016
- NEDD4L: PMID 20138522, 24284497, 22506713, 23034940, 22737130, 23594824
- CXXC1 (CXXC finger protein 1): PMID 21857988, 23748023, 23241663, 23241663, 23485965, 24376311
- TSPAN33: PMID 22322311, 24045235, 23178505, 20413735, 23493211, 20842402
- ISYNA1: PMID 20147612, 22851084, 24117259, 21305320, 21414104, 21115544
- OSR1: PMID 23766537, 21660484, 20434421, 24598167, 21821672, 21613322
- PAX2: PMID 22984579, 23539225, 20299358, 22076429, 24500693, 20358591
- HK1: PMID 23388626, 24705013, 20921221, 21493727, 22808265, 23457060
- EVA1C: PMID 21873623, 21168487, 22993067, 21170879, 24556999, 20592712
- SHBG: PMID 22940681, 23235357, 25055317, 22080226, 24468130, 22621845
- HNF1B: PMID 23498743, 20853169, 24069349, 23539225, 24190171, 24190171
- COX8C: PMID 22106313, 20534520, 20682309, 20534521, 24959734, 23999723
- BDNF-AS: PMID 23847084, 23449444, 23279128, 21976424, 21976424, 23761891
- F9: PMID 21832858, 23916850, 23480936, 20143401, 23737952, 21406139
- P4HB: PMID 23386548, 20697898, 20614824, 23167757, 23845039, 20152940
- SLC12A2: PMID 21461058, 22514741, 21816753, 23744886, 20211979, 22437837
- SALL1: PMID 20053786, 24550112, 21336811, 20434421, 24500693, 23201013
- APP: PMID 23281285, 20409323, 20409323, 20409323, 20409323, 21483850
- TCOF1: PMID 20709788, 24500786, 21148444, 21901619, 23592995, 20810562
- CEBPZ: PMID 22053202, 21863374, 21031505, 22194372, 23528313, 22066254
- ABCA1: PMID 23528210, 22517365, 22384045, 22007274, 20812004, 19851105
- TSC1: PMID 23122292, 24699546, 21209370, 21628937, 23594824, 21167012
- CASP3: PMID 20850774, 22806634, 23364800, 23226517, 22841781, 20962117
- FGF23: PMID 20472581, 21406297, 22543902, 23326957, 22885518, 22885518
- ROS1: PMID 24872316, 21854648, 21835270, 20600571, 23720343, 22648948
- EDN1: PMID 23709116, 23946290, 23946290, 21893990, 22504006, 22504006
- ITGB2: PMID 21530292, 23226818, 24473482, 24174121, 19939855, 21719445
- KCTD11 (potassium channel tetramerization domain containing 11): PMID 23532382, 23165302, 24061643, 21865264, 21339086, 23637136
- ELSPBP1: PMID 22875906, 22875906, 25053437, 21565284, 22113335, 24550112
- PLAT: PMID 22572162, 23615409, 21311057, 22759450, 21976424, 21148444
- HSD17B4: PMID 23235357, 21960657, 25055317, 22978814, 24468130, 22621845
- TENM1: PMID 20471579, 22386408, 22808758, 24450990, 21496854, 23143661
- NR3C1: PMID 23139218, 24159561, 23684706, 20861076, 21531004, 21531004
- CD4: PMID 21915461, 19995346, 23758083, 23817422, 20346061, 22479182
- HDAC2: PMID 24583034, 21320778, 23921131, 23921131, 20719946, 21778236
- HSD17B1: PMID 22324879, 22324879, 25100147, 21901619, 21900452, 20333396
- FAAH (fatty acid amide hydrolase): PMID 20099163, 21883147, 22944601, 23926887, 22288893, 20590566
- SLC25A1: PMID 23238362, 22293874, 21116944, 21367552, 22194372, 24156794
- STC1: PMID 22474594, 20162424, 19660461, 20577926, 22851084, 20887770
- SLC4A1: PMID 21170879, 20592712, 24832733, 20151848, 20817004, 20817004
- GCG: PMID 23360316, 20723072, 21922329, 22538359, 21364121, 24089513
- EPHB2: PMID 23452857, 20461527, 24872319, 22031548, 21303929, 22689653
- CCK (cholecystokinin): PMID 23197744, 21784108, 22331417, 24634125, 21673361, 22453062
- SLC7A1: PMID 22457827, 23335985, 23607226, 20685819, 21795700, 22421104
- CNR1 (cannabinoid receptor 1): PMID 21975813, 19812302, 20810562, 20810562, 23306084, 21414104
- F3: PMID 19274464, 24024556, 24065426, 20015204, 22084236, 19730983
- ACKR5: PMID 22843607, 22914555, 23320135, 21115544, 22915474, 22503596
- ATP8A2: PMID 21086519, 23002235, 24369189, 23210891, 21844211, 20736089
- WNT4: PMID 22902740, 21852398, 23766539, 20299358, 21336811, 19740593
- HBB: PMID 23053446, 21887362, 24298048, 23370052, 23583744, 21816437
- DIANPH: PMID 21659757, 21757394, 22698077, 20955277, 23901127, 24493874
- PLAU (plasminogen activator, urokinase): PMID 20335316, 24247178, 20943767, 23229933, 22124147, 22803429
- VIPR1: PMID 23541637, 24153433, 24153433, 19959710, 23383103, 20812004
- DIAPH3: PMID 21602652, 20852734, 22910237, 23671797, 21397028, 21304992
- AURKB: PMID 19942355, 20809792, 20459800, 21799034, 23097745, 21801805
- SLC9A7: PMID 20181799, 21454253, 20067444, 23077628, 20571054, 21170885
- MTRNR2L2: PMID 19914235, 24271660, 20299358, 23806616, 21336811, 24353058
- CASR: PMID 21170870, 19823087, 23271200, 21071983, 24593782, 21289269
- SLC25A16: PMID 21150931, 21179350, 21585380, 23480216, 20463587, 20044907
- SOD1: PMID 22292841, 20540605, 22981846, 22426094, 22421104, 20614874
- CD24: PMID 25100147, 21549855, 24060994, 20096867, 19998061, 21821672
- POTEF (POTE ankyrin domain family member F): PMID 20419164, 21055941, 23288930, 20130919, 21971085, 20554923
- VEGFA: PMID 19481397, 22893468, 20819429, 24260316, 24054009, 24305704
- DSC2: PMID 24150596, 24028878, 24907598, 24667568, 20044907, 24410197
- TYRP1: PMID 20698265, 21944748, 23785420, 23829781, 23829781, 20861076
- TRAPPC9: PMID 22005901, 23551062, 24998067, 20473033, 22616652, 19522661
- ATP1B1: PMID 21844211, 21844211, 22796571, 22796571, 21737456, 20498370
- HTT: PMID 22136885, 20656845, 23222853, 21481100, 22502745, 21398180
- OPTN: PMID 22432025, 23498743, 24370199, 22387484, 20459800, 25002678
- PRDX2: PMID 23678039, 24316098, 24607242, 24141197, 23913798, 20422049
- RAC1: PMID 24061480, 24056770, 22096246, 21534865, 22713140, 24111570
- HSPA4: PMID 22580704, 20841453, 22829148, 21938673, 22545953, 20400973
- AQP1: PMID 22006284, 22237592, 23744886, 23744886, 20083182, 20083182
- SGK1 (serum/glucocorticoid regulated kinase 1): PMID 20338997, 22506713, 23034940, 22737130, 22648267, 20601877
- SST: PMID 24427675, 20637739, 21092739, 21623673, 20610566, 23339028
- TCP1: PMID 21848682, 24380637, 23394760, 21835945, 23321266, 25024519
- IL6: PMID 22797249, 24013670, 24305260, 21292999, 24699819, 19840270
- PPT1: PMID 21287181, 20529207, 24398016, 24560671, 24560671, 24560671
- CFB: PMID 22897439, 23504924, 22303659, 24069537, 22846306, 20539225
- ADSL: PMID 21381103, 20373414, 20304075, 21863374, 22359345, 24557051
- VIM: PMID 21712630, 21612697, 20130919, 22904347, 22484642, 21084407
- FN1: PMID 22500093, 20562289, 23303407, 21084407, 24107422, 22535799
- PRCP: PMID 23739592, 21709553, 21558422, 20702602, 21461007, 22933298
- SLC12A1: PMID 22457827, 20146722, 21084680, 20861303, 21209370, 21863227
- POMC (proopiomelanocortin): PMID 21165645, 21165645, 20338205, 21936687, 22241856, 22464293
- LRSAM1: PMID 21081658, 21925405, 22999937, 22791335, 21503667, 20861303
- NEUROD1: PMID 25005474, 21669203, 21284846, 21800309, 21800309, 20943351
- TP53: PMID 22984579, 24077661, 24003036, 21420949, 22237799, 22237799
- ANG: PMID 24523384, 23269644, 20035777, 21543419, 21613413, 24740788
- NR3C2 (nuclear receptor subfamily 3 group C member 2): PMID 20809792, 22506713, 25063583, 24070521, 20600867, 20364881
- ABCC10: PMID 22592630, 23060053, 24117047, 20231442, 20843337, 22964850
- HNF4A: PMID 21694721, 21186337, 21186337, 21186337, 24598167, 22808265
- GPX1: PMID 22981846, 23607226, 23065833, 23226517, 22808344, 24262066
- KRT6B: PMID 24710202, 20336492, 20486041, 20972901, 24148717, 21885019
- IFNAR1: PMID 20164215, 21888509, 21656492, 20543212, 24169317, 22270390
- DDR2: PMID 23106000, 21585622, 23845039, 19782428, 21918729, 21312341
- P2RY2: PMID 23739592, 23703575, 20813869, 20736054, 21850238, 23966951
- HLP: PMID 24689515, 22264132, 23571542, 23756362, 21392074, 20969505
- BFAR: PMID 25057297, 20553563, 24266967, 25016146, 20236244, 24200957
- CYP2C8: PMID 20410877, 22214815, 20427469, 24573885, 22339449, 22339449
- ACP2: PMID 23926603, 24359959, 24424087, 20346061, 22427794, 19851105
- INS: PMID 22086142, 20409485, 20409485, 23071319, 21464219, 20601840
- BCL2: PMID 23591902, 23314838, 21414921, 22484642, 22017000, 24901320
- BMP7: PMID 19914233, 23991197, 23991197, 24217785, 24586548, 24586548
- TNF: PMID 22240190, 22240190, 22843607, 20541052, 23238935, 23269645
- PPARG: PMID 19763683, 21310569, 23874750, 22017000, 19918242, 24603133
- CDKN2A: PMID 20832529, 22206545, 24399881, 19931884, 21428967, 23216853
- CCL4L2: PMID 22843607, 22580717, 22914555, 24280834, 22984091, 23764316
- GYPE: PMID 21392074, 22981363, 22981363, 22981363, 22981363, 22981363
- WNT11: PMID 20944551, 21420949, 23762375, 24445433, 22677342, 22028899
- RHO: PMID 23023557, 20338205, 21704180, 20862658, 23572104, 23591531
- CBL: PMID 22500093, 23838995, 21425878, 23577024, 24090408, 24287404
- FGF13: PMID 20553594, 21696184, 21593188, 21720010, 25058584, 25058584
- IL1B: PMID 19813079, 20059371, 20178130, 20178130, 20523275, 20508155
- CLDN7: PMID 21717362, 24852567, 23357715, 22964850, 21124021, 20124215
- SLC25A20: PMID 22343084, 20302072, 23221519, 24595846, 21784822, 19879261
- PNPLA3: PMID 23898304, 21801202, 20044026, 20480719, 23838995, 21425878
- PLXNA3: PMID 20535809, 20878327, 22086254, 21679982, 23592603, 23834829
- TAOK1 (TAO kinase 1): PMID 22791335, 22406640, 21071983, 22701532, 22701532, 22701532
- CD44: PMID 23241663, 23603511, 20843796, 23079570, 22958045, 20178130
- AQP2: PMID 23917879, 20428099, 20853169, 22006284, 22006284, 21468191
- AGTR1: PMID 23532764, 24523384, 21543419, 23840884, 22247339, 21701066
- IL10: PMID 24247178, 23246312, 21304992, 22806643, 22806643, 24456736
- IRF6: PMID 23944041, 21883147, 20422049, 19503023, 19813079, 23436158
- DECR1: PMID 21270341, 24872316, 24161756, 22203737, 23314838, 21345976
- PYY: PMID 21457230, 19892938, 23292145, 21784108, 21092739, 23481053
- CBLL2: PMID 23573258, 22506713, 22737130, 23518505, 24906885, 20507941
- SLC12A5: PMID 23847084, 20516068, 21461058, 22514741, 23565710, 24835171
- PCNA: PMID 21081658, 21858025, 20850774, 22006567, 22144830, 20087409
- WNK4: PMID 20181799, 24721651, 20061383, 21660484, 22406640, 20962898
- IGLL2P: PMID 24837449, 21883812, 20468005, 24653860, 22651820, 22105869
- HTR4: PMID 20691988, 23935564, 24572814, 21694846, 20736054, 23500097
